GO term: CTP-dependent diacylglycerol kinase activity
Species: Saccharomyces cerevisiae S288C
Database: Gene Ontology annotations
Description: Catalysis of the reaction: a 1,2-diacyl-sn-glycerol + CTP = a 1,2-diacyl-sn-glycero-3-phosphate + CDP + H+.
Identifier: GO:0141035
Synonyms: diacylglycerol kinase activity (CTP)
Parent terms: is a lipid kinase activity; is a phosphotransferase activity, alcohol group as acceptor
Aspect: molecular function
Evidence codes: IDA direct assay; IEA electronic annotation

Genes annotated directly (1):
- DGK1 (diacylglycerol kinase): enables, IDA PMID:18458075; IDA PMID:18458076; IEA
